Transcription factor: TFDP2 (transcription factor Dp-2)
Species: Homo sapiens
Database: ChEA3 tissue library, ovary
Content: genes co-expressed with the factor in samples of this tissue

Co-expressed genes (300):
PCDH12, SETBP1, RP11-235P11.1, THOC6, SMPX, RP11-114H24.4, GTF2IP1, TULP1, AC097721.1, ANP32BP3, PAX1, INPP5K, ZNF579, SIGLEC16, HMGB4, ESYT3, CTD-2647E9.1, HSFY1, RP11-325E14.2, RP11-477L16.2, RP11-419C19.3, RP11-375N9.2, FAM204BP, HSPD1P6, OR1AA1P,
C16orf90, PAICSP4, IGHV5-78, RPL7P42, RPL23AP52, RP11-603J24.7, RP13-130D24.1, RP5-916O11.3, SDHCP2, PIK3IP1, ALPK1, RPS12P28, ADAM5, GAB2, KRT18P61, RP11-428O23.1, OR2D3, ZNF585A, PHOX2B, SP7, ATF4P1, ATF4P2, RGR, CTC-260E6.12, UBE2L5,
KRT8P33, RP5-1166A24.1, TRIM45, RP11-178C3.6, RP11-11M20.2, RP11-367E12.4, RNASE7, SPATA46, AC107982.4, RP11-552F3.12, RPL18AP16, ZNF428, POLR3D, RP11-281O15.2, TEN1-CDK3, THEM5, VDAC1P2, NFKBID, P2RY14, ATP5MC2P4, SGF29, RP11-81B10.2, ZNF492, VIT, TMED10P1,
RPS3P7, ARL10, ZMYND12, SYT17, LL0XNC01-116E7.1, IGHV3-42, FXNP2, UHRF2P1, SH3GL1P2, CPNE9, RP11-1275J23.3, ITGA10, PRND, PCDHB10, SRRM1P3, RP11-747H12.5, HPGDS, ANXA2P2, RP13-93L13.2, C22orf46P, AACS, RP11-805F19.4, RP5-1092L12.2, SMIM21, RPS3AP35,
PCDHGA5, PCDH11Y, GPR82, RP11-492I2.1, ST13P3, CTD-2179L22.1, CAAP1, MRPL28, CACNG5, ABCB10P3, RAB42, OR51R1P, RP11-489M13.1, HNRNPRP1, AC010150.1, RERE, RP11-69M1.4, LA16C-431H6.6, RP11-510I6.2, RP11-12A20.10, MOV10, RP11-117N2.2, MYH3, RPS3AP33, RNF148,
FAM135B, RP11-403F21.4, SERBP1P3, RP11-9E13.4, FBXL18, RBM15, CBX3P9, CABP7, RUNX1T1, C21orf58, GP1BB, AP3S2, KNTC1, CTD-2501B8.1, ACTL6B, ADGRF3, SH3PXD2A, AC016894.1, LL0XNC01-131B10.2, SLC39A6, OR1J1, ACACB, ZFP90, SPPL2B, AC110299.5,
SENP2, VGLL4, RP11-57B24.1, RP11-161H23.10, SPDYA, CTLA4, DAQB-331I12.15, SOCS5P4, CEP164P1, TMEM106A, RPL29P33, KRT18P24, RP11-846F4.6, RP11-159H10.1, SULT1A1, RPL6P25, MAML1, LYPD5, CSNK1A1, UBOX5, AC090498.1, RP11-438J1.1, CFAP107, ATAD3C, CATSPERG,
SPIB, TSLIG3C, PRSS45P, AC073135.8, CICP6, PYROXD2, PRSS35, RP11-460G11.2, TRMT11, C3, RORB, IL12RB1, ZNF883, OPRK1, RP11-471B18.1, SLC15A1, ZNF106, ST8SIA2, COX6B2, RP11-1396O13.2, EMSY, AP000687.1, RP11-142C4.5, IFT140, RGS11,
NRBF2P5, CFAP70, NBPF2P, PCNX2, PYCR2, BTK, CTD-2014B16.1, CTD-2207O23.12, TIPE3, BORCS5, ACTR1B, PCDHA7, TRIM21, CEACAMP1, RPS2P32, TCHH, ZNF718, POMZP3, KLHL23, DTX3, CACNA1D, RP11-29H23.5, SLA2, PCDHGC4, RPS6KL1,
CHGB, EFEMP2, MS4A10, UNC80, MT1A, SNX29P2, TAFA5, KRT8P32, PKD2L2, CDK11A, UVRAG, CUL9, NAPEPLD, SCUBE2, MYO9B, KIF9, ST13P18, AKAP8L, CTD-2574D22.6, UBE2SP1, RP11-561C5.4, KIAA0408, PTCH2, FNTB, ZNF385C,
FES, GPATCH2L, GPR63, ZNF969P, DPY19L2P2, RHCG, MYLKP1, TIMM29, GLUD1P2, EXOC3, RPL23AP30, RP11-49I11.2, LTBP3, SPAAR, KIF2B, AP002962.1, CMTM5, FSTL4, BNIPL, ATG101, NPM1P27, TFAP4, KCNMB2, MOCS3, RP11-195E2.1,
ZSCAN25, KRT8P4, TMEM8B, LMCD1, RP11-249L21.4, SLX4, RSL24D1P1, SUMO4, ZNF805, AGGF1P2, ALDH1L2, SQOR, PRRG4, KRT8P2, SCD5, ADAMTS7P1, RP11-328C8.2, CTD-2192J16.24, LRRTM4, CPXM1, ZNF154, TSC2, ZNF277, NADK2, PCBP3
